Organism: Sus scrofa
Source: Gene Ontology annotations
Aspect: biological process
Evidence codes: IEA electronic annotation

Genes annotated directly (2):
- DLL1 (delta like canonical Notch ligand 1): involved in, IEA
- HEYL (hes related family bHLH transcription factor with YRPW motif like): involved in, IEA

Further genes annotated to more specific terms (2):
AQP1, PKD1

GO term: proximal tubule development
The process whose specific outcome is the progression of the proximal tubule over time, from its formation to the mature structure. In mammals, the proximal tubule is a nephron tubule that connects Bowman's capsule to the descending thin limb of the loop of Henle. It has a brush border epithelial morphology.
Identifier: GO:0072014
Parent terms: is a nephron tubule development
Child terms with annotated genes: proximal convoluted tubule development (1); proximal straight tubule development (1); metanephric proximal tubule development (2)
